Organism: Homo sapiens
Source: ChEA3 tissue library, endocrine glands
Content: genes co-expressed with the factor in samples of this tissue

Co-expressed genes (300):
RP3-337H4.6 DRD4 ARMH1 AC027612.4 NPIPB9 HSFY1 OR7E126P FOXD3 CHRM1 KIF2B AK4P2 RP5-1059H15.1 ATOH1 IMPDH1P6 TERT GS1-304P7.2 REXO1L4P RP11-9E13.4 RP11-681L4.2 TRPC3 RP11-323I15.2 DNM1P51 HOXA2 UNC93A LL0XNC01-116E7.5
ESRRAP1 PADI6 DUSP29 RPL31P52 PTBP1P OR7E15P AC073135.8 CICP6 RP11-379K17.5 RP11-679I18.4 SPMAP1 HM190170.1 RP11-83A24.1 CTC-499B15.1 AADACL3 TAS2R62P CYP4F2 RP11-378I6.2 MROH3P VAX1 TRIM49D1 AC005014.5 TMEM89 EEF1DP7 C3P1
RP11-546B8.6 MARK2P13 RP11-368M16.10 OR52B3P DUX4L34 OR1G1 KRT8P47 SPATA31D2P PDX1 ZSWIM5P1 CTBP2P7 PPP1R26P2 RP11-366M4.18 FAM166AP3 PLA2G2F KRT17P4 TMCO5A TEX19 RP11-1084J3.1 TP53TG3E RP11-358N4.3 SLC22A12 NPB KRT8P7 ENO1P2
SPPL2C OR3A2 AZGP1P2 CTD-2126E3.5 RP11-366M4.8 RP11-126O22.6 RP11-504E21.1 OR10K1 OR6B1 ZEB2P1 CFHR5 AC136616.1 PPP1R26P5 KRTAP5-8 PUDPP1 GAGE10 DLK2 SMARCE1P5 ZSWIM5P2 RP11-561N12.5 RP11-147B8.4 VN1R76P RP11-85L21.5 GAS2L2 RP11-597A11.4
TSPY2 IFNA4 RP11-347H15.2 TSPY3 NPAS4 RP11-331F4.1 OR8K5 OR51F3P LMX1A RPS5P2 RP11-126O22.7 CTC-360J11.7 RP11-184C23.4 ASNSP6 TBC1D3P6 AC084121.17 RP11-74E24.2 LPCAT2BP OR8D4 SRIP1 CLUHP5 GPR61 TSPY8 RP11-20B24.3 RP11-391J13.1
TSPY10 RPSAP62 SNRPFP2 FRG2LP CTD-2267G17.2 TSEN15P1 SLAMF9 PYHIN5P CYP4F34P AC006466.5 AC092421.1 OR4K14 OR7E115P RP11-71B7.1 CH17-13I23.2 CRISP1 TBX10 AC023274.6 RIMKLBP1 RP11-348A7.1 ITM2BP1 GUSBP10 CTA-292E10.7 RP11-108N13.1 OR13C9
C16orf90 CIMIP7 AC087499.5 CTD-2022H16.1 RP11-25C15.1 RFKP2 TRMT112P7 SLC38A8 RP11-173M1.5 RBM22P5 TP53TG3C IL22RA2 C4orf50 CTD-2110K23.1 CAPN11 AZGP1P1 RP11-213G2.5 NCAN RP11-108B14.4 DUX4L46 RP11-384B12.3 MTND5P3 RP11-3K24.1 RP11-378J18.6 SSX7
RP11-306K13.1 TRIM49D2 RP11-19G24.2 FAM166AP2 FAM90A21P RP11-635O16.1 RP11-351I21.6 TUBB4BP5 SLC25A5P6 XXBAC-B476C20.10 RP11-160C18.4 IFNA16 CEND1P1 RP11-506H20.2 GUCY2GP RP11-434C1.5 ABCD1P3 CCT4P1 RP11-379B18.1 RPS3AP14 ANXA8L1 ADAMTSL5 SNX33P1 OR5B2 RP11-163O19.3
FUNDC2P4 RP11-690C23.4 PRB1 TRABD2B PPP2R2DP1 USP17L7 PPP6R2P1 PDE4DIPP4 PRAMEF5 STK11IP AF131216.1 CTD-3088G3.4 C1GALT1P3 OR5AW1P AC112198.1 RP11-451O13.1 DUX4 RP11-244K5.6 HTR1B CTB-50L17.2 AFG3L2P1 CYP2G2P GLP2R VSTM1 RP11-744H18.1
IL9RP3 PFKFB1 RP11-548K12.4 OR5P1P COL6A4P2 USP31 RP11-536C10.11 AMZ1 RP11-3J11.1 KCNH4 RPL34P6 HMGA1P7 MGAT4D CH507-154B10.3 PGC OR4C15 RP11-807H22.6 OR7E140P TMEM247 SPATC1 RP11-1325J9.1 CTD-2272G21.2 RP11-67H24.1 OR2T11 RP11-44F14.4
DNM1P48 AC027124.2 OR10G5P POM121L6P RP11-613H2.3 SNAI3 OR7E111P LRRC37B SDCBPP2 POM121L10P RP11-21G15.1 PCMTD1P7 CTD-2517O10.5 CCIN RP11-96K14.1 MRPS21P8 RP11-128B16.5 ETV3L AHCYP4 SLC26A10P GARIN1A KCTD9P2 ZSWIM5P3 RPSAP6 CLCN6
SLC10A5 CCDC63 HMGB3P5 CDH4 TRGV1 RP11-407P15.2 BEND3P3 REXO1L12P ISX CTD-2224J9.7 AVPR2 H1-8 MRPS31P2 RP11-561O4.1 PIGZ USP17L20 SERBP1P3 PTMAP1 PPP1R10P1 TBC1D29P MYF5 KRT8P46 OR10H4 RP11-340E6.1 CHST4

Transcription factor: LBX2 (ladybird homeobox 2)
